GO term: endoderm formation
Species: Homo sapiens
Database: Gene Ontology annotations
Description: The formation of the endoderm during gastrulation.
Identifier: GO:0001706
Parent terms: is a formation of primary germ layer; part of endoderm development
Child terms with annotated genes: endodermal cell differentiation (39)
Aspect: biological process
Evidence codes: IBA biological aspect of ancestor; IDA direct assay; IEA electronic annotation; ISS sequence or structural similarity

Genes annotated directly (5):
- SOX7 (SRY-box transcription factor 7): involved in, IDA PMID:18682240
- EOMES (eomesodermin): involved in, ISS; IEA
- TBX20 (T-box transcription factor 20): involved in, ISS
- SOX17 (SRY-box transcription factor 17): involved in, IDA PMID:18682240; IBA
- LHX1 (LIM homeobox 1): involved in, ISS

Genes annotated directly: involved in, IBA (4):
- DUSP1 (dual specificity phosphatase 1)
- DUSP2 (dual specificity phosphatase 2)
- DUSP4 (dual specificity phosphatase 4)
- DUSP5 (dual specificity phosphatase 5)

Further genes annotated to more specific terms (37):
COL12A1, LEO1, HMGA2, ITGA7, MMP2, NODAL, PAF1, SETD2, FN1, MMP15, VTN, GSC-DT, LAMA3, COL11A1, ITGA4, SOX2, ITGB5, CTR9, MMP8, NANOG, COL7A1, LAMB3, ITGB2, MMP14, COL4A2,
LAMB1, ITGA5, CDC73, BRD3, POU5F1, COL6A1, COL8A1, MIXL1, RTF1, INHBA, ITGAV, MMP9
